CAMK1G (calcium/calmodulin dependent protein kinase IG)
Homo sapiens, KEA3, STRING library

Content: functional partners from STRING

Associated proteins (1399):
A1BG-AS1 ABCG4 ABHD1 ABHD3 ACBD7 ACCS ACCSL ACHE ACOX1 ACSL3 ACSL4 ACSL6 ACSS1 ACSS2 ACSS3 ACTG1 ACTL6B ACTN1 ACTN2 ACTN3 ACTN4 ADAM11 ADCY1 ADCY5 ADCY8
ADCY9 ADCYAP1R1 ADGRL3 ADNP2 AGAP3 AIF1 AIF1L AK5 AKAP6 AKT1 AKT2 AKT3 AMER2 AMIGO2 AMPH ANK1 ANK2 ANK3 ANKRD34C ANO3 ANTXR1 AP3B2 AP3M2 APBA1 APC2
APLP1 APLP2 APP AQP4 ARAP3 ARF1 ARF3 ARF4 ARF5 ARF6 ARHGEF25 ARL1 ARL10 ARL11 ARL13B ARL14 ARL15 ARL16 ARL17A ARL17B ARL3 ARL4A ARL4C ARL4D ARL5A
ARL5B ARL5C ARL6 ARL6IP5 ARL8A ARL8B ARL9 ARPC1A ARPC2 ARPP21 ARRDC1 ARRDC2 ARRDC3 ARRDC4 ARRDC5 ASF1A ASF1B ASIC2 ASPHD1 ASTN1 ATF1 ATF2 ATF4 ATF6B ATG4A
ATG4B ATG5 ATG7 ATG9A ATP10D ATP1A2 ATP1A3 ATP1B2 ATP2A1 ATP2A2 ATP2A3 ATP2B1 ATP2B2 ATP2B3 ATP2B4 ATP2C1 ATP2C2 ATP4A ATP6V1G2 ATP8A2 ATR ATXN10 AURKA AURKB AURKC
BAALC BASP1 BBLN BCAN BDNF BECN1 BHLHE22 BHLHE40 BHLHE41 BIN1 BIN3 BLK BNIP3 BRINP1 BRINP2 BRSK1 BRSK2 BSN BTBD1 BTBD17 BTBD2 BTBD3 BTBD6 BUD13 C1orf74
C1QL2 C1QTNF4 CA10 CABLES2 CABP1 CABP2 CABP4 CABP5 CABP7 CACNA1A CACNA1B CACNA1C CACNA1D CACNA1E CACNA1F CACNA1G CACNA1S CACNG2 CACNG3 CACNG7 CADM2 CADM3 CADPS CADPS2 CALB1
CALB2 CALCR CALM1 CALM2 CALM3 CALML3 CALML4 CALML5 CALML6 CALN1 CALR CALY CAMK1D CAMK2A CAMK2B CAMK2D CAMK2G CAMK2N2 CAMKK1 CAMKK2 CAMKV CAP2 CAPN3 CAPNS2 CAPZA2
CAPZB CARTPT CASKIN1 CASP7 CAT CBLN1 CBLN2 CBLN4 CCDC184 CCDC3 CCDC6 CCK CCM2L CD22 CDC25A CDC25B CDC25C CDC42 CDC42EP4 CDC7 CDH20 CDH22 CDK1 CDK10 CDK14
CDK15 CDK16 CDK17 CDK18 CDK2 CDK3 CDK4 CDK5 CDK5R1 CDK5R2 CDK6 CDK7 CDK9 CDKL1 CDKL2 CDKL4 CELF3 CELF4 CEND1 CERS1 CETN1 CETN2 CETN3 CFL1 CFL2
CHCHD3 CHCHD6 CHD5 CHEK1 CHEK2 CHGA CHGB CHL1 CHN1 CHP1 CHP2 CHRM1 CHRM2 CHRM3 CHRM4 CHRNA4 CHRNB2 CHST1 CIB1 CIB2 CIB3 CIB4 CLEC2L CLHC1 CLIP3
CLSTN1 CLSTN2 CLTC CLTCL1 CLVS2 CLXN CNIH2 CNTN1 CNTN2 CNTN3 CNTN6 CNTNAP4 COPB2 CORO2B CPE CPLANE2 CPLX1 CPLX2 CPLX3 CPNE6 CPNE9 CREB1 CREB3 CREB3L1 CREB3L2
CREB3L3 CREB3L4 CREB5 CREM CRHR1 CRTAC1 CS CSNK1D CSNK1G1 CSNK1G2 CSNK1G3 CSNK2A1 CSNK2A2 CSNK2A3 CTDNEP1 CTDP1 CTDSP1 CTDSP2 CTDSPL CTDSPL2 CTNNA2 CTNNB1 CTNND2 CTXN1 CTXN2
CTXN3 CXCL14 DAO DCLK1 DCLK2 DDN DDX49 DENND5A DENND5B DGKB DGKG DGKI DIRAS1 DIRAS2 DIRAS3 DKK3 DLG1 DLG2 DLG3 DLG4 DLG5 DLGAP1 DLGAP2 DLGAP3 DMC1
DNAJB9 DNAJC27 DNAJC3 DNAJC5G DNAJC6 DNER DNM1 DNM3 DOC2A DOC2B DOCK3 DPP6 DRC11 DRC8 DRC9 DRD1 DRD5 DRP2 DSTN DTNBP1 DUSP14 DUSP15 DUSP26 DUSP6 DUSP8
DYNC1I1 E4F1 ECT2L EDEM1 EDEM3 EEF1G EEF2 EFCAB11 EFCAB13 EFCAB3 EFCAB6 EFCAB7 EFCAB8 EFCAB9 EFHD1 EGFLAM EGR3 EGR4 EHBP1 EHBP1L1 EHF EIF4E1B EIF5 ELAC1 ELAVL3
ELAVL4 ELF3 ELK3 ELMOD1 EMC8 EMC9 ENPP2 EPHA5 EPHA6 EPHB6 EPS15 EPS15L1 ERAS ERC1 ERC2 ERICH3 ESRRA ESRRB ESRRG ETNK2 EXTL1 F11R FAIM2 FAM107A FAM131B
FAM163B FAM169BP FAM43B FBLL1 FBXL12 FBXL16 FBXO16 FBXO24 FBXW10 FBXW10B FBXW2 FBXW7 FBXW8 FBXW9 FCN1 FEZ1 FGF1 FGF11 FGF14 FIS1 FMR1 FNDC4 FOXD2 FOXO3 FRK
FRMPD4 FSTL4 FSTL5 FXR1 FXR2 FXYD6 FYN G0S2 GABARAPL1 GABBR2 GABRA1 GABRA2 GABRA4 GABRA5 GABRA6 GABRB1 GABRB2 GABRB3 GABRD GABRG1 GABRG2 GABRQ GAD1 GAD2 GAK
GALNT16 GALNT9 GALR1 GAP43 GAPDH GAPDHS GART GDE1 GDF1 GDF6 GEM GFAP GLDC GLI3 GLRA2 GLRB GLS2 GLUL GNAI1 GNAO1 GNAZ GNG3 GNG8 GNGT2 GPC6
GPM6A GPN2 GPR158 GPR6 GRB10 GRB14 GRB2 GRIA1 GRIA2 GRIA3 GRIA4 GRID1 GRID2 GRIK1 GRIK2 GRIK3 GRIK4 GRIK5 GRIN1 GRIN2A GRIN2B GRIN2C GRIN2D GRM1 GRM2
GRM3 GRM4 GRM5 GRM8 GSK3B GUCA1A GUCA1B GUCA1C GUCY1B1 GUK1 GYS1 GYS2 H2AZ1 H2AZ2 H3-3A H3-3B H3-4 H3-5 H3-7 H3C1 H3C10 H3C11 H3C12 H3C13 H3C14
H3C15 H3C2 H3C3 H3C4 H3C6 H3C7 H3C8 HAPLN2 HAPLN4 HBE1 HCK HCN1 HCN2 HEPN1 HHATL HIPK4 HMCN2 HMGCR HOOK2 HORMAD1 HORMAD2 HPCA HPCAL1 HPCAL4 HPGD
HRAS HRH3 HS3ST4 HSF1 HSF2 HSF4 HSF5 HSFX1 HSFX2 HSP90AA1 HSP90AB1 HSP90B1 HSPA12A HSPA5 HTR1A HTR1E HTR2C HTR5A HTRA1 IDH3G IER5 IGFBP5 IGSF21 IL17REL INA
IP6K3 IPMK IQSEC3 IRAK4 IRF6 ITGA4 ITGB1 ITIH1 ITIH2 ITIH3 ITIH4 ITIH5 ITIH6 ITPKA ITPR1 ITPR2 ITPR3 JAKMIP1 JAM2 JAM3 JCHAIN JPH3 JPH4 KCNA1 KCNA10
KCNA2 KCNA4 KCNAB1 KCNAB2 KCNAB3 KCNC1 KCNC2 KCND2 KCND3 KCNF1 KCNH1 KCNH2 KCNH3 KCNH4 KCNH5 KCNH6 KCNH7 KCNH8 KCNIP1 KCNIP2 KCNIP3 KCNIP4 KCNJ12 KCNJ4 KCNJ9
KCNK4 KCNK9 KCNMA1 KCNQ2 KCNQ3 KCNS1 KCNS2 KCNT1 KCNU1 KCTD16 KCTD8 KIAA1549L KIF11 KIF14 KIF1A KIF3C KIF5A KIF5C KNDC1 KRAS KRT222 KRT31 KRTCAP2 LAMB3 LAMP5
LCK LDB2 LGI3 LGI4 LGR6 LHFPL4 LHX2 LINGO1 LITAF LNX1 LNX2 LRFN2 LRFN5 LRGUK LRP1B LRP2 LRRC3B LRRC4B LRRC56 LRRTM1 LRRTM3 LRTM2 LTF LY6H LYN
LYNX1 MAF1 MAG MAGEE2 MAGI1 MAGI2 MAGI3 MALT1 MAP1A MAP1B MAP1LC3A MAP2 MAP2K1 MAP2K2 MAP2K3 MAP2K4 MAP2K5 MAP2K6 MAP2K7 MAP3K14 MAP3K2 MAP3K3 MAP3K8 MAP6 MAPK1
MAPK10 MAPK11 MAPK12 MAPK13 MAPK14 MAPK15 MAPK3 MAPK4 MAPK6 MAPK7 MAPK8 MAPK8IP1 MAPK8IP2 MAPK9 MAPRE1 MAPRE3 MED15 MEF2A MEF2B MEF2C MEF2D MLLT10 MLLT6 MMD2 MOS
MPDZ MPP2 MPP3 MPPE1 MPPED1 MRAS MST1R MT1F MT1G MT3 MTHFSD MUS81 MYL1 MYL10 MYL11 MYL12A MYL12B MYL2 MYL3 MYL4 MYL5 MYL6 MYL6B MYL7 MYL9
MYO18A MYO18B MYO5A MYO5B MYO5C MYO6 MYT1L NACAD NALCN NAP1L2 NAP1L5 NAPB NBEA NCALD NCAM1 NCAN NCS1 NDFIP1 NDFIP2 NDRG1 NDRG3 NDRG4 NDUFA9 NECAP2 NEFH
NEFL NEFM NEK2 NEK3 NEK6 NEK7 NELL1 NELL2 NEUROD6 NFAT5 NGB NGEF NIM1K NKAIN2 NLE1 NLGN1 NLGN3 NLGN4X NMNAT2 NNAT NOL4 NOS3 NPTX1 NPTXR NR5A2
NRAS NRG3 NRSN2 NRXN1 NRXN2 NRXN3 NSF NSUN7 NTM NTRK2 NTSR2 NUAK1 NUAK2 NUMB NUMBL NWD2 NXPH1 NXPH3 NYAP1 OCM OCM2 OLFM1 OLFM3 OLIG1 OLIG2
OPALIN OPCML OPN1LW OPN4 OPRPN OR14I1 ORAI1 ORAI2 ORAI3 OSBP OSBP2 OSBPL1A OSBPL2 OSBPL3 OSBPL6 OSBPL7 OTUD7A OXSR1 P4HB PABPC1L2B PACSIN1 PAK1 PAK2 PAK3 PAK4
PARK7 PATJ PAX6 PCDH8 PCDHA8 PCDHB4 PCDHB9 PCDHGC4 PCDHGC5 PCLO PCSK1 PCSK1N PCSK2 PDE2A PDGFA PDIA2 PDIA6 PDIK1L PDLIM5 PDP1 PDP2 PDPK1 PDYN PDZD2 PEG3
PER1 PFKFB1 PFKFB2 PFKFB3 PFKFB4 PHF21B PHKA1 PHKG1 PHKG2 PHYHIP PI4KB PIANP PIK3C3 PIK3CG PIK3R1 PIM1 PIM2 PIM3 PINK1 PIP5K1A PIP5K1C PJA1 PKD2 PKD2L1 PKDCC
PKM PKMYT1 PLCB1 PLCB2 PLCB3 PLCB4 PLD1 PLD2 PLEKHB1 PLK4 PLK5 PLP1 PMP2 PNCK PNMA8B PPEF1 PPEF2 PPFIA2 PPFIA3 PPFIA4 PPM1E PPM1F PPP1CA PPP1CB PPP1CC
PPP1R1B PPP2CA PPP2CB PPP2R2B PPP2R2C PPP2R5B PPP3CA PPP3CB PPP3CC PPP3R1 PPP3R2 PPP4C PPP5C PPP5D1P PPP6C PRAF2 PRDX1 PRDX2 PRDX3 PRDX4 PRKAA1 PRKAA2 PRKACA PRKACB PRKACG
PRKAG1 PRKAR1B PRKCG PRKCQ PRKN PRKX PRR18 PRR35 PRRT1 PRRT2 PSD PSD2 PSMC3IP PSMD3 PTEN PTK6 PTK7 PTPN5 PTPRD PTPRN PTPRN2 PTPRR PTPRT PTPRZ1 PVALB
PYGB RAB11A RAB11B RAB12 RAB14 RAB25 RAB2A RAB2B RAB39A RAB39B RAB3A RAB3B RAB3C RAB3D RAB42 RAB4A RAB4B RABL2A RABL2B RAC1 RAC2 RAC3 RAD1 RAD17 RAD50
RAD51C RAD54B RAD54L RALA RALB RALYL RAP1A RAP1B RAP2A RAP2B RAP2C RAPGEF4 RASD1 RASD2 RASGRF1 RASGRP2 RASL10A RASL10B RASL11A RASL11B RASL12 RASSF5 RBCK1 RBFOX1 RCAN2
RCVRN REM1 REM2 RERG RERGL RESP18 RFPL1 RFWD3 RGS4 RGS6 RGS7 RGS7BP RGS8 RHBDL3 RHEB RHEBL1 RHOA RHOB RHOBTB1 RHOBTB2 RHOBTB3 RHOC RHOD RHOF RHOG
RHOH RHOJ RHOQ RHOT1 RHOT2 RHOU RHOV RIMBP2 RIMS1 RIMS2 RIMS3 RIMS4 RIN1 RIPK3 RIT1 RIT2 RND1 RND2 RND3 RNF112 RNF17 RPH3A RPS6KB1 RPS6KB2 RRAD
RRAS RRAS2 RRP36 RSPO2 RSU1 RTN1 RYR1 RYR2 RYR3 SALL1 SAMD14 SBK1 SCG2 SCG3 SCG5 SCGN SCN1A SCN2A SCN2B SCN3A SCN4B SCN8A SCRT1 SEC23A SEC31A
SEC31B SEC61A1 SEC61A2 SEMA5A SEMA5B SEMA6C SEMA6D SENP8 SEPTIN3 SEPTIN4 SERP2 SEZ6L SFMBT1 SFMBT2 SFN SGIP1 SGK1 SGK2 SGK3 SH2D4A SH3GL2 SH3GL3 SHANK1 SHANK2 SHC3
SHISA6 SHISA7 SHPRH SIN3B SIRT1 SLC12A5 SLC17A6 SLC17A7 SLC1A2 SLC1A3 SLC22A17 SLC24A2 SLC24A3 SLC25A31 SLC25A4 SLC25A5 SLC25A6 SLC2A10 SLC2A12 SLC2A13 SLC2A6 SLC2A8 SLC32A1 SLC39A12 SLC45A1
SLC4A10 SLC6A1 SLC6A17 SLC6A7 SLC7A11 SLC8A2 SLC8A3 SLCO1C1 SLIT1 SLITRK1 SMARCA2 SMARCA4 SMIM43 SMN1 SMN2 SNAP25 SNAP29 SNAP91 SNCB SND1 SNPH SOD1 SOHLH1 SORCS2 SORCS3
SPARCL1 SPATA21 SPHKAP SPO11 SPOCK3 SPOP SPOPL SPTBN4 SRC SRF SRRM3 SST SSTR4 ST8SIA3 STIM1 STIM2 STK11 STK16 STK24 STK25 STK26 STK3 STK32A STK32B STK32C
STK38 STK38L STK39 STK4 STMN2 STMN4 STOX2 STRADB STX10 STX12 STX1A STX1B STX2 STX6 STX8 STXBP1 STXBP5L STXBP6 SULT4A1 SUSD2 SV2A SV2B SV2C SYN1 SYN2
SYN3 SYNDIG1 SYNDIG1L SYNGR3 SYNPR SYNRG SYP SYT1 SYT11 SYT14 SYT2 SYT3 SYT4 SYT7 TAC1 TAFA1 TAGLN3 TBC1D15 TBC1D17 TBX6 TCEAL2 TCEAL5 TCEAL6 TCEAL7 TDRD1
TDRD15 TDRD5 TDRD6 TDRD7 TEN1-CDK3 TESC TEX28 THPO TIAM2 TIMM17A TIMM17B TIMM50 TKFC TLE3 TMCC1 TMCC2 TMEFF2 TMEM130 TMEM151A TMEM151B TMEM178A TMEM179 TMEM235 TMEM59L TMSB4X
TNNC1 TNNC2 TNNT1 TNNT2 TNNT3 TNR TPM1 TPM2 TPM3 TPM4 TPPP TRAF3IP3 TRAF7 TRIM16L TRIM2 TRIM23 TRIM36 TRIM9 TRIP13 TRPA1 TRPC3 TRPC5 TRPM3 TSPAN33 TSSK1B
TSSK2 TSSK3 TSSK4 TSSK6 TTBK1 TTC9B TTN TUBB2A TUBB2B TUBB4A TUSC3 TXNDC15 TXNDC5 TXNIP UBE2QL1 UBLCP1 ULK3 UNC13A UNC13B UNC13C UNC5A UNC5C UNC79 USP10 USP32
VAMP1 VAMP2 VAMP5 VAMP8 VANGL1 VAT1L VCL VPS41 VPS51 VSNL1 VSTM2A VSTM2B VSTM2L VTI1B VWC2L WDFY1 WDFY2 WDR45B WDR86 WEE2 WLS WNT1 WNT2 WNT9A WNT9B
WSCD2 XKR7 YPEL4 YWHAB YWHAE YWHAG YWHAH YWHAQ YWHAZ ZBTB1 ZBTB20 ZBTB44 ZCCHC12 ZFYVE28 ZIC1 ZIC4 ZNF217 ZNF365 ZNF500 ZNF536 ZNF580 ZNF652 ZNF710 ZSWIM6
